Organism: Bos taurus
Source: Gene Ontology annotations
Aspect: cellular component
Evidence codes: IEA electronic annotation

Genes annotated directly (1):
- IFNLR1: part of, IEA

GO term: interleukin-28 receptor complex
A protein complex that binds interleukin-28 and interleukin-29. It is composed of an alpha and a beta receptor subunit (in human IFNLR1/IL28Ralpha & IL10RB) and either Interleukin-28 (IFNL2 or IFNL3) or Interleukin-29 (IFNL1).
Identifier: GO:0032002
Synonyms: IL-28 receptor complex
Parent terms: is a plasma membrane signaling receptor complex
